# negative regulation of amyloid fibril formation

Organism: Sus scrofa
Source: Gene Ontology annotations
Aspect: biological process
Evidence codes: IEA electronic annotation; ISS sequence or structural similarity

Any process that stops, prevents or reduces the frequency, rate or extent of amyloid fibril formation.

Genes annotated directly (5):
- APOE (apolipoprotein E): involved in, IEA; ISS
- CLU (clusterin): involved in, IEA; ISS
- PFDN1 (prefoldin subunit 1): involved in, IEA
- PFDN2 (prefoldin subunit 2): involved in, IEA
- TREM2 (triggering receptor expressed on myeloid cells 2): involved in, IEA

Identifier: GO:1905907
Synonyms: down regulation of amyloid fibril formation; down-regulation of amyloid fibril formation; downregulation of amyloid fibril formation
Parent terms: is a negative regulation of protein metabolic process; is a negative regulation of supramolecular fiber organization; is a regulation of amyloid fibril formation
Regulates: negatively regulates amyloid fibril formation
